protein-DNA complex
Escherichia coli K-12, Gene Ontology annotations

A macromolecular complex containing both protein and DNA molecules.

Identifier: GO:0032993
Synonyms: DNA-protein complex
Parent terms: is a protein-containing complex
Child terms with annotated genes: nucleosome (1); replisome (26); primosome complex (12); SeqA-DNA complex (1); IHF-DNA complex (2); HU-DNA complex (2)
Aspect: cellular component
Evidence codes: EXP inferred from experiment; IBA biological aspect of ancestor; IDA direct assay; IEA electronic annotation; IEP expression pattern; IMP mutant phenotype; IPI physical interaction

Genes annotated directly (25):
- narL (DNA-binding transcriptional dual regulator NarL): part of, IPI with RefSeq:NC_000913.2 PMID:19251855
- araC (DNA-binding transcriptional dual regulator AraC): part of, IMP PMID:24272778
- hipA (serine/threonine-protein kinase toxin HipA): part of, EXP PMID:19150849; IPI with RefSeq:NC_012892.2 PMID:8021189
- fis (DNA-binding transcriptional dual regulator Fis): part of, IPI with RefSeq:NC_019062.1 PMID:21778209
- hipB (antitoxin/DNA-binding transcriptional repressor HipB): part of, EXP PMID:19150849; IPI with RefSeq:NC_012892.2 PMID:8021189
- nikR (DNA-binding transcriptional repressor NikR): part of, IMP PMID:10595554; IPI with RefSeq:NC_000913.2 PMID:10595554; IMP PMID:10787413; IPI with RefSeq:NC_000913.3 PMID:10787413
- cueR (DNA-binding transcriptional dual regulator CueR): part of, IPI with RefSeq:NC_000913.2 PMID:11136469
- relE (mRNA interferase toxin RelE): part of, IMP PMID:19747491; IPI with RefSeq:NC_000913.2 PMID:19747491
- malI (DNA-binding transcriptional repressor MalI): part of, IMP PMID:20141531
- rpoN (RNA polymerase sigma factor RpoN): part of, IMP PMID:10792721; IPI with RefSeq:NC_002516.2 PMID:10792721; IBA; IEA
- relB (antitoxin/DNA-binding transcriptional repressor RelB): part of, IMP PMID:19747491; IPI with RefSeq:NC_000913.2 PMID:19747491
- H-NS: part of, IPI with RefSeq:NC_000913.3 PMID:20015147; IPI with RefSeq:NC_000913.3 PMID:21708124; IBA
- phoP (DNA-binding transcriptional dual regulator PhoP): part of, IPI with RefSeq:NC_007779.1 PMID:12813061; IPI with RefSeq:NC_000913.2 PMID:15703297; IBA
- ihfA (integration host factor subunit alpha): part of, IPI with RefSeq:NC_000913.2 PMID:17293415; IPI with RefSeq:NC_000913.2 PMID:8419352
- csgD (DNA-binding transcriptional dual regulator CsgD): part of, IMP PMID:21421764; IPI with RefSeq:NC_007779.1 PMID:21421764
- crp (DNA-binding transcriptional dual regulator CRP): part of, IPI with RefSeq:NC_000913.2 PMID:9202484; IEA
- insI1 (IS30 transposase): part of, IDA PMID:2154486
- fnr (DNA-binding transcriptional dual regulator FNR): part of, IPI with RefSeq:NC_000913.2 PMID:16199562; IPI with RefSeq:NC_000913.2 PMID:18227264; IMP PMID:18683632; IPI with RefSeq:NC_000913.2 PMID:19251855; 2 more
- zur (DNA-binding transcriptional repressor Zur): part of, IPI with RefSeq:NC_000913.3 PMID:10816566
- leuO (DNA-binding transcriptional dual regulator LeuO): part of, IPI with RefSeq:NC_000913.3 PMID:20659289; IBA; IEA
- lexA (DNA-binding transcriptional repressor LexA): part of, IPI with RefSeq:NC_000913.2 PMID:10760155; IBA
- fur (DNA-binding transcriptional dual regulator Fur): part of, IPI with RefSeq:NC_000913.2 PMID:10833520; IMP PMID:11466300; IPI with RefSeq:NC_011333.1 PMID:11466300; IPI with RefSeq:NC_000913.3 PMID:20015147; 2 more
- arcA (DNA-binding transcriptional dual regulator ArcA): part of, IPI with RefSeq:NC_000913.3 PMID:24146625; IBA
- recT (recombinase RecT): part of, IDA PMID:9575178
- lrp (DNA-binding transcriptional dual regulator Lrp): part of, IMP PMID:10216857; IPI with RefSeq:NC_000913.2 PMID:10216857; IMP PMID:8144448; IPI with RefSeq:NC_000913.2 PMID:8144448

Genes annotated directly: part of, IBA (48):
- alsR (DNA-binding transcriptional repressor AlsR)
- atoC (DNA-binding transcriptional activator/ornithine decarboxylase inhibitor AtoC)
- baeR (DNA-binding transcriptional activator BaeR)
- basR (DNA-binding transcriptional dual regulator BasR)
- btsR (DNA-binding transcriptional dual regulator BtsR)
- cadC (DNA-binding transcriptional activator CadC)
- citR (DNA-binding transcriptional repressor CitR)
- cpxR (DNA-binding transcriptional dual regulator CpxR)
- creB (DNA-binding transcriptional regulator CreB)
- cusR (DNA-binding transcriptional activator CusR)
- cynR (DNA-binding transcriptional dual regulator CynR)
- dhaR (DNA-binding transcriptional dual regulator DhaR)
- envR (DNA-binding transcriptional repressor EnvR)
- fhlA (DNA-binding transcriptional activator FhlA)
- frmR (DNA-binding transcriptional repressor FrmR)
- glnG (DNA-binding transcriptional dual regulator NtrC)
- glrR (DNA-binding transcriptional activator GlrR)
- hcaR (DNA-binding transcriptional dual regulator HcaR)
- hprR (DNA-binding transcriptional dual regulator HprR)
- hyfR (DNA-binding transcriptional activator HyfR)
- kdpE (DNA-binding transcriptional dual regulator KdpE)
- murR (DNA-binding transcriptional dual regulator MurR)
- norR (DNA-binding transcriptional dual regulator NorR)
- ompR (DNA-binding transcriptional dual regulator OmpR)
- oxyR (DNA-binding transcriptional dual regulator OxyR)
- phoB (DNA-binding transcriptional dual regulator PhoB)
- prpR (DNA-binding transcriptional dual regulator PrpR)
- pspF (DNA-binding transcriptional dual regulator PspF)
- pyrR (DNA-binding transcriptional activator PyrR)
- qseB (DNA-binding transcriptional activator QseB)
- rcnR (DNA-binding transcriptional repressor RcnR)
- rssB (regulator of RpoS)
- rstA (DNA-binding transcriptional regulator RstA)
- rtcR (DNA-binding transcriptional activator RtcR)
- stpA (DNA-binding transcriptional repressor StpA with RNA chaperone activity)
- torR (DNA-binding transcriptional dual regulator TorR)
- tyrR (DNA-binding transcriptional dual regulator TyrR)
- umuD (DNA polymerase V protein UmuD)
- xapR (DNA-binding transcriptional activator XapR)
- ybeF (putative DNA-binding transcriptional regulator YbeF)
- yebK (DNA-binding transcriptional repressor YebK)
- yfhH (putative DNA-binding transcriptional regulator YfhH)
- ygeV (putative sigma(54)-dependent transcriptional regulator YgeV)
- yidZ (DNA-binding transcriptional dual regulator YidZ)
- ymfK (putative repressor protein YmfK)
- ynfL (putative DNA-binding transcriptional regulator YnfL)
- ytfH (putative transcriptional regulator YtfH)
- zraR (DNA-binding transcriptional activator ZraR)

Further genes annotated to more specific terms (28):
- priC (primosomal replication protein N'')
- dnaQ (DNA polymerase III subunit epsilon)
- holD (DNA polymerase III subunit psi)
- rarA (replication-associated recombination protein A)
- holB (DNA polymerase III subunit delta')
- recQ (ATP-dependent DNA helicase RecQ)
- diaA (DnaA initiator-associating protein DiaA)
- seqA (negative modulator of initiation of replication)
- holE (DNA polymerase III subunit theta)
- hupA (DNA-binding protein HU-alpha)
- rplB (50S ribosomal subunit protein L2)
- dps (DNA protection during starvation protein)
- dnaN (beta sliding clamp)
- dnaG (DNA primase)
- dnaE (DNA polymerase III subunit alpha)
- hupB (DNA-binding protein HU-beta)
- priA (primosomal protein N')
- ssb (ssDNA-binding protein)
- dnaA (chromosomal replication initiator protein DnaA)
- dnaT (primosomal protein DnaT)
- dnaC (DNA replication protein DnaC)
- priB (primosomal replication protein N)
- ihfB (integration host factor subunit beta)
- rep (ATP-dependent DNA helicase Rep)
- hda (inibitor of reinitiation of DNA replication)
- holC (DNA polymerase III subunit chi)
- holA (DNA polymerase III subunit delta)
- dnaB (replicative DNA helicase)
